Inflammatory monocyte, Pancreas, Pancreatic Ductal Adenocarcinoma
Homo sapiens, CellMarker 2.0

Cell Ontology: CL:0000860
Papers: Systemic inflammation is a determinant of outcomes of CD40 agonist-based therapy in pancreatic cancer patients. JCI insight 2021 (PMID 33497362)
Tissue: Pancreas
Condition: Pancreatic Ductal Adenocarcinoma

Marker genes (1):
- CCR2 (C-C motif chemokine receptor 2): experiment (PMID 33497362)
